Relations of Homo sapiens CYBC1 in curated interaction databases, through Pathway Commons

CYBC1 interacts with ADIPOQ (IntAct/BioGRID) [PMID 32296183]; AGTRAP (IntAct/BioGRID) [PMID 32296183]; AHNAK2 (IntAct/BioGRID) [PMID 32296183]; AIG1 (IntAct/BioGRID) [PMID 32296183]; APCDD1L (IntAct/BioGRID) [PMID 32296183]; APOA2 (IntAct/BioGRID) [PMID 32296183]; APOL2 (IntAct/BioGRID) [PMID 32296183]; AQP10 (IntAct/BioGRID) [PMID 32296183]; AQP3 (BioGRID) [PMID 33961781]; AQP6 (IntAct/BioGRID) [PMID 32296183]; AQP8 (IntAct/BioGRID) [PMID 32296183]; BCL2L13 (IntAct) [PMID 31515488]; BET1 (IntAct/BioGRID) [PMID 32296183]; C14orf180 (IntAct/BioGRID) [PMID 32296183]; C4orf3 (IntAct/BioGRID) [PMID 32296183]; CCDC47 (BioGRID) [PMID 35271311]; CD53 (IntAct/BioGRID) [PMID 32296183]; CD79B (IntAct/BioGRID) [PMID 28514442, 33961781]; CISD2 (IntAct/BioGRID) [PMID 32296183]; CLDN7 (IntAct/BioGRID) [PMID 32296183]; CLN6 (IntAct/BioGRID) [PMID 32296183]; COQ9 (IntAct/BioGRID) [PMID 32296183]; CPLX4 (IntAct/BioGRID) [PMID 32296183]; CREB3 (IntAct/BioGRID) [PMID 21516116, 31515488]; CREB3L1 (BioGRID) [PMID 21516116].
CYBC1 interacts with CYBB (IntAct/BioGRID) [PMID 32296183]; DNAJC11 (BioGRID) [PMID 33961781]; DUSP6 (BioGRID) [PMID 27432908]; ERGIC3 (IntAct/BioGRID) [PMID 32296183]; ETS1 (IntAct/BioGRID) [PMID 20195357]; FAM209A (IntAct/BioGRID) [PMID 32296183]; GALNT10 (BioGRID) [PMID 33961781]; GJA8 (IntAct/BioGRID) [PMID 32296183]; GPR151 (IntAct/BioGRID) [PMID 32296183]; GPR152 (IntAct/BioGRID) [PMID 32296183]; GTF2A1 (IntAct/BioGRID) [PMID 26186194, 28514442, 33961781]; HSD17B11 (IntAct/BioGRID) [PMID 32296183]; HSD17B13 (IntAct/BioGRID) [PMID 32296183]; INSIG2 (IntAct/BioGRID) [PMID 32296183]; JAGN1 (IntAct/BioGRID) [PMID 32296183]; KASH5 (IntAct/BioGRID) [PMID 25416956, 32296183]; KIR2DL3 (IntAct/BioGRID) [PMID 32296183]; LAT (IntAct/BioGRID) [PMID 32296183]; LMNA (BioGRID) [PMID 24623722]; LXN (IntAct/BioGRID) [PMID 32296183]; MAPRE1 (BioGRID) [PMID 35271311]; MFF (IntAct/BioGRID) [PMID 32296183]; MFSD14B (IntAct/BioGRID) [PMID 32296183]; MGST3 (IntAct/BioGRID) [PMID 32296183]; MTIF3 (IntAct/BioGRID) [PMID 32296183].
CYBC1 interacts with NDUFA9 (BioGRID) [PMID 33961781]; NDUFV3 (BioGRID) [PMID 33961781]; NINJ2 (IntAct/BioGRID) [PMID 32296183]; NOX3 (IntAct/BioGRID) [PMID 32296183]; NRM (IntAct/BioGRID) [PMID 32296183]; ODR4 (BioGRID) [PMID 33961781]; P2RX1 (IntAct/BioGRID) [PMID 32296183]; P2RX4 (IntAct/BioGRID) [PMID 26186194, 28514442, 33961781]; PDZK1IP1 (IntAct/BioGRID) [PMID 32296183]; PEX12 (IntAct/BioGRID) [PMID 32296183]; PLIN3 (IntAct/BioGRID) [PMID 32296183]; PLP1 (IntAct/BioGRID) [PMID 32296183]; PLP2 (IntAct/BioGRID) [PMID 32296183]; RNF4 (BioGRID) [PMID 29180619]; SCD (IntAct/BioGRID) [PMID 32296183]; SHISA4 (IntAct/BioGRID) [PMID 32296183]; SLC22A4 (BioGRID) [PMID 33961781]; SLC35C2 (IntAct/BioGRID) [PMID 32296183]; SPN (IntAct/BioGRID) [PMID 32296183]; SSMEM1 (IntAct/BioGRID) [PMID 32296183]; STX2 (IntAct/BioGRID) [PMID 32296183]; SYT2 (BioGRID) [PMID 33961781]; THBD (IntAct/BioGRID) [PMID 32296183]; TM4SF19 (IntAct/BioGRID) [PMID 32296183]; TMEM128 (IntAct/BioGRID) [PMID 32296183].
CYBC1 interacts with TMEM80 (IntAct/BioGRID) [PMID 32296183]; TMPRSS2 (IntAct/BioGRID) [PMID 32296183]; TMX2 (IntAct/BioGRID) [PMID 32296183]; TRAM1L1 (IntAct/BioGRID) [PMID 32296183]; TRIM67 (BioGRID) [PMID 36215168]; TSPAN12 (IntAct/BioGRID) [PMID 32296183]; UFSP2 (BioGRID) [PMID 33961781]; VANGL1 (BioGRID) [PMID 33961781].